Organism: Xenopus laevis
Source: Alliance of Genome Resources disease annotations
Evidence codes: IEA electronic annotation

Associated genes (2):
- cavin1.L (caveolae associated protein 1 L homeolog): implicated via orthology, IEA based on CAVIN1 (Hsa)
- cavin1.S (caveolae associated protein 1 S homeolog): implicated via orthology, IEA based on CAVIN1 (Hsa)

Disease: congenital generalized lipodystrophy type 4
A congenital generalized lipodystrophy that has material basis in an autosomal recessive mutation of CAVIN1 on chromosome 17q21.2.
Identifier: DOID:0111138
Synonyms: Berardinelli-Seip congenital lipodystrophy type 4, with muscular dystrophy; BSCL4; CGL4; GCL4; generalised congenital lipodystrophy type 4; generalised congenital lipodystrophy with myopathy
Parent terms: is a congenital generalized lipodystrophy
